Organism: Homo sapiens
Source: miEAA, miRPathDB GO Molecular function mature

microRNAs (17):
hsa-miR-34a-5p, hsa-miR-194-3p, hsa-miR-30d-5p, hsa-miR-4480, hsa-miR-2110, hsa-miR-374b-3p, hsa-miR-450b-5p, hsa-miR-4524a-5p, hsa-miR-1909-3p, hsa-miR-663a, hsa-miR-30c-5p, hsa-miR-30b-5p, hsa-miR-214-3p, hsa-miR-125a-5p, hsa-miR-3680-3p, hsa-miR-4524b-5p, hsa-miR-6722-3p

microRNA set: histone deacetylase regulator activity
